Organism: Saccharomyces cerevisiae S288C
Source: Gene Ontology annotations
Aspect: molecular function
Evidence codes: IBA biological aspect of ancestor; IDA direct assay; IGI genetic interaction

Genes annotated directly (7):
- DPM2 (dolichol phosphate-mannose biosynthesis regulatory proteins DPM2): enables, IDA (part of dolichol phosphate mannose biosynthetic process) PMID:33255655
- PSY2 (Psy2p): enables, IBA
- RTS1: enables, IBA
- SDS22 (type 1 protein phosphatase-activating protein SDS22): enables, IGI with IPL1 PMID:11801737; IGI with GLC7 PMID:18172024
- TFG1 (transcription factor IIF subunit TFG1): enables, IDA PMID:11904169
- TIP41 (Tip41p): enables, IBA
- YPI1 (type 1 protein phosphatase-activating protein YPI1): enables, IGI with GLC7 PMID:18172024; IGI with IPL1 PMID:18172024

Further genes annotated to more specific terms (2):
- RRD1 (peptidylprolyl isomerase RRD1)
- RRD2 (peptidylprolyl isomerase RRD2)

GO term: protein phosphatase activator activity
Binds to and increases the activity of a protein phosphatase.
Identifier: GO:0072542
Parent terms: is a phosphatase activator activity; is a protein phosphatase regulator activity
Child terms with annotated genes: protein tyrosine phosphatase activator activity (2)
